# pituitary gland disease

Organism: Homo sapiens
Source: Harmonizome dataset DISEASES Text-mining Gene-Disease Association Evidence Scores
Set type: disease
Association: gene-disease associations from automated text-mining of biomedical literature
Measurement: association by text-mining

An endocrine system disease that is located_in the pituitary gland. (Human Disease Ontology, DOID_53)

Genes (242):
POMC, AVP, HESX1, IGF1, PROP1, GHRH, TRH, LHX4, PRL, LHX3, POU1F1, SOX3, GNRH1, INS, CRH, SST, IGFBP3, AVPR2, AQP2, GCG, GHRHR, OTX2, GH1, SOX2, SPCS2,
GLI2, SPCS3, TBX19, NPPA, SCRT1, MEN1, RNPC3, GHRL, IGFBP1, MNX1, REN, PITX2, PITX1, SHBG, SULT2A1, FRS3, GHR, HSD11B1, HACL2, SIX3, TSHB, SHH, GNAI2, UFC1, LEP,
CRHBP, ARPC5L, SEM1, AIP, TG, SIX6, BGLAP, GFRA2, TLE2, ATP11C, CSH2, NPAT, IGF2, AQP7, CTLA4, AQP4, SERPINA7, PROKR2, OXT, FOXRED1, CSH1, H1-10, ARNT2, NR0B1, JPT2,
BMP4, AQP6, SLC16A1, FOXD3, CFC1, KLK8, SUDS3, GNAI3, ALB, IVL, ADGRV1, PROK2, AR, PIDD1, PTH, CD68, THAP3, SSTR5, SLC9A7, HFE, CALCA, NODAL, ARHGEF6, GNAS, CHD7,
GLB1, SYP, CHGA, TF, ZIC3, RHOD, HSD17B6, SIM1, CRP, IRF6, TRHR, HADH, CNTN5, ADM2, SIX4, GSAP, SETD2, SETD1A, NFIC, IVD, NFIX, MAP9, MC3R, SSTR2, SCG5,
OR4F29, GHDC, CD59, PPY, SSTR1, PRKAR1A, RPL22, SNED1, VIP, GAST, SERPINA6, LIM2, LIN7A, SSTR3, GH2, IGFBP2, HSD3B1, ACOT13, GAL, CD3D, SALL1, IGFBP5, SSTR4, GHSR, AQP3,
ESRP1, CYP21A2, HES5, ADCY3, BCL2L11, KL, CDK2AP2, AQP8, ADO, CORIN, DRD2, PNMA2, ADCY5, EP300, SALL4, VPREB1, CCDC34, CCK, YRDC, HSPA9, NR5A1, ALPG, ALPP, ALPL, ISL1,
ZIC2, SATB2, HCRT, C2, CPOX, ACAP3, ITGA2, MLN, SLC17A5, TNNT1, INSR, PTPRS, HSPG2, PAX7, MRGPRX2, CDKN1B, PGK1, TCHH, MC2R, NOTCH2, IL6, NOTCH2NLA, ADCY2, SLC12A1, CFD,
RTN1, PRLR, IGFBP6, ALAD, SACS, LGI1, PTGDR, NEUROD1, MMP12, STAT5B, ABCC8, HSD11B2, F10, WIPF2, NPS, RAB18, KCNJ11, LPXN, CERS4, PNOC, FOXH1, PRTN3, CORT, APOB, CETP,
SLC25A16, B4GALT6, SRL, AVPR1B, GCK, TUBA1A, LGALS3, TOMM20, GLI3, VAMP1, LPL, GIP, BMP2, DSC3, AASS, AFP, SHOX
